modification of synaptic structure
Rattus norvegicus, Gene Ontology annotations

Any process that modifies the structure/morphology of a synapse.

Identifier: GO:0099563
Synonyms: synapse remodelling
Parent terms: is a synapse organization
Child terms with annotated genes: modification of postsynaptic structure (21); modification of synaptic structure, modulating synaptic transmission (1)
Aspect: biological process
Evidence codes: IGI genetic interaction; IMP mutant phenotype

Genes annotated directly (2):
- Pgrmc1 (progesterone receptor membrane component 1): involved in, IGI with ComplexPortal:CPX-1134 (occurs in hippocampal formation; occurs in cerebral cortex) PMID:25390368
- Rest (RE1-silencing transcription factor): involved in, IMP PMID:22960932

Further genes annotated to more specific terms (22):
Dlgap4, Sptb, Wasf3, Wasf1, Pfn2, Mmp9, Sarm1, Pfn1, Abi3, Drd1, Itpka, Arhgap44, Stau1, Ctnna2, Filip1, Cabp1, Dlgap3, Cttn, Cfl1, Cap1, Dixdc1, Rap1b
